# mmu-miR-3473b

Organism: Mus musculus
Source: DIANA-TarBase v9

Targets supported by HITS-CLIP (12):
- Cish (cytokine inducible SH2-containing protein)
- Ttc39b (tetratricopeptide repeat domain 39B)
- Sf3b4 (splicing factor 3b, subunit 4)
- Cradd (CASP2 and RIPK1 domain containing adaptor with death domain)
- Kdm2a (lysine (K)-specific demethylase 2A)
- Cdk6 (cyclin dependent kinase 6)
- Susd6 (sushi domain containing 6)
- Ubr5 (ubiquitin protein ligase E3 component n-recognin 5)
- Rbm25 (RNA binding motif protein 25)
- Rbl1 (RB transcriptional corepressor like 1)
- Tlk2 (tousled-like kinase 2 (Arabidopsis))
- Dennd4b (DENN domain containing 4B)
